Organism: Rattus norvegicus
Source: miEAA, miRWalk GO mature

microRNAs (8):
rno-miR-24-3p, rno-miR-290, rno-miR-298-5p, rno-miR-29a-3p, rno-miR-29b-3p, rno-miR-29c-3p, rno-miR-30a-5p, rno-miR-497-5p

microRNA set: GO0016081 synaptic vesicle docking involved in exocytosis
